# WRN

Organism: Homo sapiens
Source: Harmonizome dataset Pathway Commons Protein-Protein Interactions
Set type: interacting protein
Association: protein-protein associations from low-throughput or high-throughput protein-protein interaction data
Measurement: association by data aggregation

Werner syndrome, RecQ helicase-like. This gene encodes a member of the RecQ subfamily and the DEAH (Asp-Glu-Ala-His) subfamily of DNA and RNA helicases. DNA helicases are involved in many aspects of DNA metabolism, including transcription, replication, recombination, and repair. This protein contains a nuclear localization signal in the C-terminus and shows a predominant nucleolar localization. It possesses an intrinsic 3' to 5' DNA helicase activity, and is also a 3' to 5' exonuclease. Based on interactions between this protein and Ku70/80 heterodimer in DNA end processing, this protein may be involved in the repair of double strand DNA breaks. Defects in this gene are the cause of Werner syndrome, an autosomal recessive disorder characterized by premature aging. [provided by RefSeq, Jul 2008] (NCBI Entrez Gene Database, 7486)

Genes (265):
CDC5L, DDX21, ACADS, NUCLEOLIN, KDM4A, BLM, DHCR7, RCOR1, UBA52, ARHGAP29, LRPPRC, SLC25A4, ADNP, CSNK2A2, PRPF19, VCP, XRCC5, WRNIP1, PPP1R9B, SLC16A3, SYNCRIP, HELLS, BOP1, DIAPH3, MYCBP2,
ITGB1, POLR1A, DHX33, NDUFS1, HADHA, MRE11, RPA2, DKC1, NUP98, RHOT1, SHQ1, INTS5, MSH2, RFC1, HSPA5, UBC, NRF1, DDX17, HNRNPU, EEF1A1, NELFE, CTNND1, NUMA1, CCDC9, PSME3,
MSH3, ENOX2, NUP205, ACACA, GPAM, KPNA3, ATAD3A, SFMBT1, EIF3A, RBSN, ZBTB2, NCAPG, ALPI, SMPD4, DMWD, PMM1, SMARCC2, USP12, HSPD1, RPS27L, BCR, IMPA1, TCERG1, PPP1R9A, BRCA1,
ALB, SUMO1, IMPDH2, EFTUD2, RAD52, UBR5, SIN3A, SF3B1, WDR20, SMARCA5, YBX1, SMC1A, SMARCD1, MDC1, AFG3L2, CRTAP, ZNF639, TMPO, SCD, WDR70, NOTCH3, ELL3, POLD2, PHLPP1, NAF1,
AKAP8, SET, SLC25A10, SMARCE1, FEN1, ARHGEF10, BTAF1, CHAF1A, GPN1, ATM, POLR2G, LMNA, MCF2L2, PPIB, PHLPP2, DDB1, KPNA2, SIRT1, MYO1C, STK11, PRKAR1B, CEBPZ, ZNF300, PABIR2, DYNC1H1,
DMAP1, SMARCA4, CACNA1C, SMARCC1, SLC2A1, SMARCA1, DEK, CMYA5, TRRAP, RUVBL1, TNXB, ATP1A1, RPS3, ATR, HSPA1L, TRIM28, H2AX, AP3M1, PRKDC, POLG, POLR2I, SLC25A6, RPA1, SUN2, USP9Y,
MYBBP1A, XRCC6, NPLOC4, RHOT2, DOCK8, SLC27A4, TOP1, RAB13, E2F3, XRCC4, GPN3, AHCTF1, NHP2, NAT10, FSBP, PGAP1, SHOC2, CSNK2B, NLRP2, HDAC2, RAD50, NOLC1, CTNNB1, KRT9, CSNK2A1,
MSH6, P3H1, ZNF148, YLPM1, CHCHD2, NOP10, SUMO2, GPD2, DDX41, EIF3H, ZBED4, DHX9, LAMA3, LBR, SEC61A1, TP63, POLB, SLC25A5, TMEM33, HLTF, HSPA6, INTS3, KRT1, PPP1CA, PARP1,
ZBTB33, TCOF1, TECR, KRT14, ATRX, GTPBP2, SF3B3, TFRC, H2BC7, HSPA9, NOC2L, C11orf58, PCNA, TCF7L2, AHCYL2, H2AC21, SMARCA2, NUP93, TP53, KAT2A, NBN, NAP1L1, TRMT11, RAD51AP1, CDKN2A,
MCM2, PCLO, STT3A, SUPT6H, CUL4B, KDM1A, WDR48, TARBP1, SUPT16H, L3MBTL3, MYO1B, IWS1, ATP2A2, RB1, SLC25A3, USP1, AHCYL1, RAD51, CTNNA1, PML, MYO6, CLASP1, TRIM23, MATR3, RPA3,
SP1, AGPAT5, POLR1C, ADGRF5, USP7, CPT1A, EMD, IMMT, CREBBP, DDX5, TERF2, ZC3H11A, RBBP4, INTS6, TP73

Link: http://www.ncbi.nlm.nih.gov/gene/7486
